# signal transduction in response to DNA damage

Organism: Candida tropicalis MYA-3404
Source: Gene Ontology annotations
Aspect: biological process
Evidence codes: IEA electronic annotation

A cascade of processes induced by the detection of DNA damage within a cell.

Genes annotated directly: acts upstream of or within, IEA (4):
CTRG_02403, DCP2, MEC1, RAD53

Further genes annotated to more specific terms (7):
SDS22, MEC3, CTRG_02793, RAD9, DDC1, TEL1, GLC7

Identifier: GO:0042770
Synonyms: DNA damage response, signal transduction; response to DNA damage stimulus by intracellular signaling cascade
Parent terms: is a DNA damage response; is a intracellular signal transduction
Child terms with annotated genes: DNA damage checkpoint signaling (8)
